Organism: Homo sapiens
Source: Gene Ontology annotations
Aspect: molecular function
Evidence codes: IDA direct assay

Genes annotated directly (2):
- CFTR (CF transmembrane conductance regulator): enables, IDA PMID:22178883
- ANO9 (anoctamin 9): enables, IDA PMID:22946059

GO term: chloride channel inhibitor activity
Binds to and stops, prevents, or reduces the activity of a chloride channel.
Identifier: GO:0019869
Parent terms: is a ion channel inhibitor activity; is a chloride channel regulator activity
